Relations of Homo sapiens RPS6KA6 in MSigDB transcription factor motif sets, through Pathway Commons

RPS6KA6 has its expression controlled by ATF2.